Curated Gene Ontology annotations of one organism
Evidence codes: ISS sequence or structural similarity

mitochondrial inner membrane (cellular component, GO:0005743)
- MT-CYB (Cytochrome b): located in, ISS

Organism: Spalacopus cyanus
